# chronic myeloid leukemia cell

Organism: Homo sapiens
Source: TISSUES (Jensen lab), knowledge channel; confidence from 1 to 5
Aspect: BrendaTissueOBO

Neoplasia of myeloid stem cells, commonest in middle-aged or elderly people, characterized by excessive numbers of circulating leucocytes, most commonly neutrophils (or precursors), but occasionally eosinophils or basophils.

Genes annotated directly: confidence 4, UniProtKB-RC (14):
CEP70, CLCN6, CXCL8, DMTF1, ELF2, FOXD3, HAUS1, HSDL1, MAGEC2, MCM7, NUF2, SAP30L, SMAD2, XPO1

Identifier: BTO:0001544
Parent terms: is a myeloid leukemia cell
